GO0070371 erk1 and erk2 cascade
Mus musculus, miEAA, miRWalk GO mature

microRNAs (8):
mmu-miR-124-3p, mmu-miR-223-3p, mmu-miR-297a-5p, mmu-miR-145a-5p, mmu-miR-146a-5p, mmu-miR-31-5p, mmu-miR-340-5p, mmu-miR-136-5p
